# spondylocostal dysostosis 4

Organism: Danio rerio
Source: Alliance of Genome Resources disease annotations
Evidence codes: IEA electronic annotation

A spondylocostal dysostosis that has material basis in heterozygous or compound homozygous mutation in the HES7 gene on chromosome 17p13.1.

Associated genes (2):
- her1 (hairy-related 1): implicated via orthology, IEA based on HES7 (Hsa), Hes7 (Mmu)
- her5 (hairy-related 5): implicated via orthology, IEA based on HES7 (Hsa), Hes7 (Mmu)

Identifier: DOID:0112364
Synonyms: HES7-RELATED CONDITION; SCDO4; spondylocostal dysostosis 4, autosomal recessive
Parent terms: is a Spondylocostal Dysostosis, Autosomal Recessive
